Organism: Homo sapiens
Source: miEAA, miRTarBase mature

microRNAs (1):
hsa-miR-99a-5p

microRNA set: MYL2
